morphological abnormality of the middle ear
Homo sapiens, Harmonizome dataset HPO Gene-Disease Associations

An abnormality of the morphology or structure of the middle ear. (Human Phenotype Ontology, HP_0008609)

Link: http://compbio.charite.de/hpoweb/showterm?id=HP:0008609
Set type: phenotype
Association: gene-phenotype associations by mapping disease genes to disease phenotypes
Measurement: association by data aggregation

Genes (10):
COL1A1, COL1A2, EYA1, FRAS1, FREM2, GRIP1, NOG, POU3F4, RAI1, TFAP2A
